Organism: Mus musculus
Source: CellMarker 2.0
Tissue: Heart muscle
Condition: normal

Marker genes (2):
- Glial: experiment (PMID 33296652)
- Plp1 (proteolipid protein (myelin) 1): experiment (PMID 33296652)

Cell type: Glial cell, Heart muscle
Cell Ontology: CL:0000125
Papers: Cell-Type-Specific Gene Regulatory Networks Underlying Murine Neonatal Heart Regeneration at Single-Cell Resolution. Cell reports 2020 (PMID 33296652)
